Signature: Breast_Rozenchan09_79genes
Species: Homo sapiens
Database: GeneSigDB
Source paper: PMID 19530251, 19530251_suppinfo61

Genes (69):
- CDK6 (cyclin dependent kinase 6)
- HLA-F (major histocompatibility complex, class I, F)
- CITED2 (Cbp/p300 interacting transactivator with ED-rich tail 2)
- ETHE1 (ETHE1 persulfide dioxygenase)
- VRK2 (VRK serine/threonine kinase 2)
- ADGRE5 (adhesion G protein-coupled receptor E5)
- TRADD (TNFRSF1A associated via death domain)
- HSPH1 (heat shock protein family H (Hsp110) member 1)
- SH3BP4 (SH3 domain binding protein 4)
- PIM1 (Pim-1 proto-oncogene, serine/threonine kinase)
- PPHLN1 (periphilin 1)
- FAM32A (family with sequence similarity 32 member A)
- SORBS3 (sorbin and SH3 domain containing 3)
- PXDN (peroxidasin)
- RBM41 (RNA binding motif protein 41)
- DYNC1H1 (dynein cytoplasmic 1 heavy chain 1)
- PPP1R18 (protein phosphatase 1 regulatory subunit 18)
- UBE2L6 (ubiquitin conjugating enzyme E2 L6)
- GSN (gelsolin)
- TJP2 (tight junction protein 2)
- HAT1 (histone acetyltransferase 1)
- FES (FES proto-oncogene, tyrosine kinase)
- THOC1 (THO complex subunit 1)
- SPINT2 (serine peptidase inhibitor, Kunitz type 2)
- USP38 (ubiquitin specific peptidase 38)
- JADE1 (jade family PHD finger 1)
- F11R (F11 receptor)
- IRF7 (interferon regulatory factor 7)
- COXFA4L3 (cytochrome c oxidase associated subunit FA4L3)
- SOD2 (superoxide dismutase 2)
- JCAD (junctional cadherin 5 associated)
- GPR35 (G protein-coupled receptor 35)
- ALG9 (ALG9 alpha-1,2-mannosyltransferase)
- OSR2 (odd-skipped related transciption factor 2)
- SYP (synaptophysin)
- P4HB (prolyl 4-hydroxylase subunit beta)
- TMEM38A (transmembrane protein 38A)
- RNF141 (ring finger protein 141)
- FOSL2 (FOS like 2, AP-1 transcription factor subunit)
- NRP1 (neuropilin 1)
- EFHD1 (EF-hand domain family member D1)
- GCNT1 (glucosaminyl (N-acetyl) transferase 1)
- NHSL3 (NHS like 3)
- ERGIC3 (ERGIC and golgi 3)
- GNAL (G protein subunit alpha L)
- USP1 (ubiquitin specific peptidase 1)
- CDKN1B (cyclin dependent kinase inhibitor 1B)
- TAF12 (TATA-box binding protein associated factor 12)
- ELN (elastin)
- TGFB2 (transforming growth factor beta 2)
- PLTP (phospholipid transfer protein)
- EHHADH (enoyl-CoA hydratase and 3-hydroxyacyl CoA dehydrogenase)
- ZDHHC3 (zDHHC palmitoyltransferase 3)
- TCHP (trichoplein keratin filament binding)
- NPEPL1 (aminopeptidase like 1)
- TOM1L2 (target of myb1 like 2 membrane trafficking protein)
- CHMP2A (charged multivesicular body protein 2A)
- LCN2 (lipocalin 2)
- BTBD6 (BTB domain containing 6)
- AGPAT4 (1-acylglycerol-3-phosphate O-acyltransferase 4)
- ENC1 (ectodermal-neural cortex 1)
- SCYL2 (SCY1 like pseudokinase 2)
- CLIC1 (CLIC family member 1)
- DPP4 (dipeptidyl peptidase 4)
- CRYL1 (crystallin lambda 1)
- EIF5B (eukaryotic translation initiation factor 5B)
- SEL1L (SEL1L adaptor subunit of SYVN1 ubiquitin ligase)
- CD276 (CD276 molecule)
- ACSL5 (acyl-CoA synthetase long chain family member 5)
